EPB41L4B (Homo sapiens): relations recorded in MSigDB transcription factor motif sets

EPB41L4B has its expression controlled by AHR; AR; ARNT; EBF2; GCM1; HIF1A; MAX; MAZ; MYC; MYOD1; NKX2-1; SRF; TAL1; TCF3; ZBTB14.